Organism: Homo sapiens
Source: Harmonizome dataset GO Biological Process Annotations 2015
Set type: biological process

Genes (94):
- ACVR1 (activin A receptor type 1)
- ADRB1 (adrenoceptor beta 1)
- AKAP6 (A-kinase anchoring protein 6)
- BCL2 (BCL2 apoptosis regulator)
- BDNF (brain derived neurotrophic factor)
- BMAL1 (basic helix-loop-helix ARNT like 1)
- BMP10 (bone morphogenetic protein 10)
- BMP2 (bone morphogenetic protein 2)
- BMP4 (bone morphogenetic protein 4)
- CAV3 (caveolin 3)
- CCNB1 (cyclin B1)
- CDK1 (cyclin dependent kinase 1)
- CDON (cell adhesion associated, oncogene regulated)
- CENPF (centromere protein F)
- COL14A1 (collagen type XIV alpha 1 chain)
- CYP26B1 (cytochrome P450 family 26 subfamily B member 1)
- DDX17 (DEAD-box helicase 17)
- DDX5 (DEAD-box helicase 5)
- DKK1 (dickkopf Wnt signaling pathway inhibitor 1)
- EFNB2 (ephrin B2)
- ERBB4 (erb-b2 receptor tyrosine kinase 4)
- FBXO22 (F-box protein 22)
- FGF2 (fibroblast growth factor 2)
- FGF20 (fibroblast growth factor 20)
- FGF3 (fibroblast growth factor 3)
- FGF8 (fibroblast growth factor 8)
- FGF9 (fibroblast growth factor 9)
- FGFR1 (fibroblast growth factor receptor 1)
- FGFR2 (fibroblast growth factor receptor 2)
- GATA4 (GATA binding protein 4)
- GATA6 (GATA binding protein 6)
- GJA1 (gap junction protein alpha 1)
- GPC1 (glypican 1)
- GREM1 (gremlin 1, DAN family BMP antagonist)
- GSK3A (glycogen synthase kinase 3 alpha)
- HDAC2 (histone deacetylase 2)
- HDAC4 (histone deacetylase 4)
- HDAC5 (histone deacetylase 5)
- HDAC9 (histone deacetylase 9)
- HEY2 (hes related family bHLH transcription factor with YRPW motif 2)
- HMGCR (3-hydroxy-3-methylglutaryl-CoA reductase)
- JPH2 (junctophilin 2)
- KLHL41 (kelch like family member 41)
- LEF1 (lymphoid enhancer binding factor 1)
- LRP6 (LDL receptor related protein 6)
- LUC7L (LUC7 like)
- MEF2C (myocyte enhancer factor 2C)
- MEGF10 (multiple EGF like domains 10)
- MRTFB (myocardin related transcription factor B)
- MSTN (myostatin)
- MTPN (myotrophin)
- MYF5 (myogenic factor 5)
- MYF6 (myogenic factor 6)
- MYOCD (myocardin)
- MYOD1 (myogenic differentiation 1)
- MYOG (myogenin)
- NKX2-5 (NK2 homeobox 5)
- NOG (noggin)
- NOTCH1 (notch receptor 1)
- NR1D2 (nuclear receptor subfamily 1 group D member 2)
- NRAS (NRAS proto-oncogene, GTPase)
- NRG1 (neuregulin 1)
- PI16 (peptidase inhibitor 16)
- PRICKLE1 (prickle planar cell polarity protein 1)
- RBP4 (retinol binding protein 4)
- RBPJ (recombination signal binding protein for immunoglobulin kappa J region)
- RPS6KB1 (ribosomal protein S6 kinase B1)
- S100B (S100 calcium binding protein B)
- SAV1 (salvador family WW domain containing protein 1)
- SHH (sonic hedgehog signaling molecule)
- SHOX2 (SHOX homeobox 2)
- SIRT2 (sirtuin 2)
- SIX1 (SIX homeobox 1)
- SIX4 (SIX homeobox 4)
- SMAD3 (SMAD family member 3)
- SOX15 (SRY-box transcription factor 15)
- SOX17 (SRY-box transcription factor 17)
- TBX1 (T-box transcription factor 1)
- TBX2 (T-box transcription factor 2)
- TBX20 (T-box transcription factor 20)
- TBX5 (T-box transcription factor 5)
- TCF7L2 (transcription factor 7 like 2)
- TGFB1 (transforming growth factor beta 1)
- TGFBR2 (transforming growth factor beta receptor 2)
- TP73 (tumor protein p73)
- TSC22D3 (TSC22 domain family member 3)
- TWIST1 (twist family bHLH transcription factor 1)
- UQCC2 (ubiquinol-cytochrome c reductase complex assembly factor 2)
- USP19 (ubiquitin specific peptidase 19)
- USP2 (ubiquitin specific peptidase 2)
- WNT10B (Wnt family member 10B)
- WNT2 (Wnt family member 2)
- WNT3A (Wnt family member 3A)
- YBX3 (Y-box binding protein 3)

Gene list: regulation of striated muscle tissue development
Any process that modulates the frequency, rate or extent of striated muscle development. (Gene Ontology, GO_0016202)
Link: http://amigo.geneontology.org/amigo/term/GO:0016202
